GO term: termination of mitochondrial transcription
Species: Arabidopsis thaliana
Database: Gene Ontology annotations
Description: A transcription termination process that completes the production of a primary mitochondrial transcript.
Identifier: GO:0006393
Synonyms: mitochondrial transcription termination; RNA transcription termination from mitochondrial promoter
Parent terms: is a mitochondrial RNA metabolic process; is a DNA-templated transcription termination; part of mitochondrial transcription
Aspect: biological process
Evidence codes: IDA direct assay

Genes annotated directly (1):
- PTAC15 (plastid transcriptionally active 15): acts upstream of or within, IDA PMID:31685645
